Van der Woude Syndrome 1
Homo sapiens, Rat Genome Database disease ontology annotations

A van der Woude syndrome caused by heterozygous mutation in the gene encoding interferon regulatory factor-6 (IRF6) on chromosome 1q32.

Identifier: DOID:9009396
Synonyms: VWS1
Parent terms: is a Van der Woude syndrome
Evidence codes: IAGP association of genotype and phenotype

Genes annotated directly (3):
- CACNA1E (calcium voltage-gated channel subunit alpha1 E): IAGP from ClinVar PMID:17660294
- GRHL3 (grainyhead like transcription factor 3): IAGP from ClinVar PMID:25741868
- IRF6 (interferon regulatory factor 6): IAGP from ClinVar; IAGP from OMIM; IAGP from ClinVar PMID:12219090; 9 more
